microRNA set: PRICKLE3
Species: Homo sapiens
Database: miEAA, NPInter mature

microRNAs (1):
hsa-miR-106b-3p
